GO term: histone H4K20me1 reader activity
Species: Bos taurus
Database: Gene Ontology annotations
Description: A histone reader that recognizes a histone H4 monomethylated at lysine 20.
Identifier: GO:0140117
Parent terms: is a histone H4 reader activity
Aspect: molecular function
Evidence codes: IEA electronic annotation

Genes annotated directly (2):
- MBTD1 (mbt domain containing 1): enables, IEA
- NCAPG2 (non-SMC condensin II complex subunit G2): enables, IEA
